GO term: ER-dependent peroxisome organization
Species: Aspergillus nidulans FGSC A4
Database: Gene Ontology annotations
Description: A process of peroxisome organization in which assembly or arrangement of constituent parts takes place in the endoplasmic reticulum.
Identifier: GO:0032581
Synonyms: endoplasmic reticulum-dependent peroxisome organization; ER-dependent peroxisome organisation
Parent terms: is a peroxisome organization
Aspect: biological process
Evidence codes: IBA biological aspect of ancestor; ISO sequence orthology

Genes annotated directly (2):
- ANIA_07677 (PEX28-32 family peroxisomal membrane protein): involved in, IBA
- pex19 (putative peroxisomal membrane protein receptor Pex19): acts upstream of or within, ISO PMID:16978390
